GO term: RQC-trigger complex
Species: Saccharomyces cerevisiae S288C
Database: Gene Ontology annotations
Description: A ribosome disassembly complex which dissociates stalled ribsome subunits as part of the ribosome quality control pathway. RQT complex is composed of a RNA helicase-family protein yeast Rqt2 (human ASCC3), a ubiquitin-binding protein yeast Rqt3, (human ASCC2), and Rqt4 (human TRIP4). The human complex has an additional component protein ASCC1 and can act as a transcriptional coactivator by interacting with transcription factors such as NF-kappa B.
Identifier: GO:0180022
Synonyms: activating signal cointegrator 1 complex; ASC-1 complex; RQT complex
Parent terms: is a protein-containing complex
Aspect: cellular component
Evidence codes: IBA biological aspect of ancestor; IEA electronic annotation

Genes annotated directly (1):
- RQT4 (Rqt4p): part of, IEA; IBA
